microRNA set: heparan sulfate 2-O-sulfotransferase activity (GO:0004394)
Species: Mus musculus
Database: miEAA, GO Annotations indirect mature

microRNAs (1):
mmu-miR-19b-3p
